histone H2AK5 acetyltransferase activity
Bos taurus, Gene Ontology annotations

Catalysis of the reaction: acetyl-CoA + histone H2A L-lysine (position 5) = CoA + histone H2A N6-acetyl-L-lysine (position 5).

Identifier: GO:0043999
Synonyms: histone acetylase activity (H2A-K5 specific); histone acetyltransferase activity (H2A-K5 specific); histone H2A-K5 acetyltransferase activity; histone lysine N-acetyltransferase activity (H2A-K5 specific)
Parent terms: is a histone H2A acetyltransferase activity
Aspect: molecular function
Evidence codes: IEA electronic annotation

Genes annotated directly (1):
- KAT5 (lysine acetyltransferase 5): enables, IEA
